Organism: Saccharomyces cerevisiae S288C
Source: Gene Ontology annotations
Aspect: molecular function
Evidence codes: IBA biological aspect of ancestor; IDA direct assay; IEA electronic annotation

Genes annotated directly (8):
- SUA5 (threonylcarbamoyladenylate synthase): enables, IEA
- MRPL3 (mitochondrial 54S ribosomal protein mL44 MRPL3): enables, IEA
- LRP1 (Lrp1p): enables, IDA PMID:17704127
- TIF11 (translation initiation complex factor eIF1A): enables, IDA PMID:17673174; IEA
- RNT1 (ribonuclease III): enables, IEA
- GCN2 (serine/threonine-protein kinase GCN2): enables, IDA PMID:9430731
- DHR2 (RNA helicase): enables, IBA
- HNT3 (DNA 5'-adenosine monophosphate hydrolase): enables, IBA

Further genes annotated to more specific terms (1):
TIF3

GO term: double-stranded RNA binding
Binding to double-stranded RNA.
Identifier: GO:0003725
Synonyms: dsRNA binding
Parent terms: is a RNA binding
Child terms with annotated genes: RNA strand-exchange activity (1)
